# microtubule organizing center (GO:0005815)

Organism: Caenorhabditis elegans
Source: WormEnrichr library GO Cellular Component GeneRIF Predicted zscore
Set type: genes predicted for the term from their co-expression with genes already linked to it

Genes (200):
acs-13, ani-1, apc-17, athp-1, B0511.12, bltp-2, C06A1.4, C08F8.3, C14B1.7, C27D9.1, C32D5.10, C49F5.6, C50B6.3, C50E3.5, C50F2.2, cbd-1, cdc-48.1, cdk-2, cdt-2, ced-3, cgh-1, chs-1, citk-2, clk-2, cpb-3,
cpg-1, crml-1, cye-1, cyk-4, D1044.6, deps-1, dgtr-1, dna-2, dock-11, dog-1, drp-1, duo-1, duo-3, ect-2, efa-6, egg-1, egg-2, egg-3, egg-6, emb-5, F23D12.2, F25G6.9, F26G1.1, F31F6.1, F31F6.2,
F31F6.3, F33E11.3, F45F2.10, F46B6.5, F54E12.2, F56C9.6, gla-3, gld-1, gld-3, gld-4, glp-1, gon-4, gsox-1, H04D03.2, H05L14.2, hcp-1, hcp-2, hcp-4, him-1, hira-1, hpo-40, hrde-1, hsr-9, icp-1, ifet-1,
ima-2, imb-2, imb-3, inpp-4B, ints-2, isw-1, K09E3.7, K11H3.4, K12D12.5, kin-4, klp-19, let-711, let-99, lex-1, lin-36, lotr-1, maph-1.2, mask-1, mcm-2, mel-28, memi-1, memi-2, memi-3, mes-4, mex-1,
mex-5, mip-1, mip-2, mre-11, mrp-4, mrp-7, msh-6, mut-7, nasp-2, nefr-1, nemp-1, nmy-2, nos-1, nos-3, npp-10, npp-14, npp-15, npp-21, npp-3, npp-6, npp-7, npp-8, npp-9, ntl-2.2, orc-1,
par-3, par-4, parp-1, pgap-1, pid-5, plk-1, pold-1, pole-1, ppm-1.D, pqn-59, prg-1, puf-10, puf-11, puf-3, puf-5, pup-2, R119.1, rcor-1, rga-3, rict-1, rme-2, rmh-1, rnp-8, rod-1, rpn-2,
rsa-2, sas-1, scc-1, scc-3, sep-1, set-9, sin-3, smc-3, smc-4, smc-6, snpc-4, spd-2, sqv-5, srgp-1, sumv-1, T07C4.3, T19B4.5, T23H2.3, tbcd-1, tim-1, tlk-1, top-2, trcs-2, uba-1, uba-2,
ubq-1, ubr-5, ulp-2, unc-71, usip-1, W04A8.6, W06B4.1, wago-1, wago-4, wdr-5.3, wee-1.3, xnd-1, xpf-1, Y41D4B.4, Y48G1C.8, Y53F4B.9, Y56A3A.16, Y57A10A.31, Y65A5A.2, Y77E11A.7, zif-1, ztf-20, zwl-1, zyg-12, zyg-9
